trabecula morphogenesis
Homo sapiens, miEAA, miRPathDB GO Biological process mature

microRNAs (11):
- hsa-miR-146a-5p
- hsa-miR-9-5p
- hsa-miR-422a
- hsa-miR-4667-5p
- hsa-miR-8089
- hsa-miR-6740-5p
- hsa-miR-378b
- hsa-miR-4700-5p
- hsa-miR-200c-3p
- hsa-miR-27a-5p
- hsa-miR-101-3p
